# Ebola virus disease

Organism: Homo sapiens
Source: Enrichr library Rare Diseases AutoRIF ARCHS4 Predictions
Set type: genes associated with a disease
Resource: https://amp.pharm.mssm.edu/geneshot/

Genes (200):
SOCS1, TCIRG1, GAA, IER3, VASP, HCK, CD274, OAS2, IRAK2, CYP27A1, SLAMF1, ACP5, KMO, CTSL, SPSB1, MAPKAPK2, CTSD, PLAUR, SLC2A6, CH507-9B2.1, STK40, CCRL2, RAB35, TAP1, HEXB,
OSCAR, ADORA2A, PML, CD14, ABCD1, RELB, EFHD2, ZNFX1, CD68, OASL, DUSP5, ACSL1, EHD1, TYROBP, HLA-A, MGAT1, LHFPL2, SIGLEC1, ACP2, CCR1, PIK3R5, IL1RN, GRN, TNFRSF1B, C1QC,
C3AR1, CTSH, NPL, SOD2, MMP19, LILRB1, RHOG, LGALS9, SLC49A3, MX2, FUCA1, ITGAX, TRIM25, IFNGR2, BCL3, PARP12, DHX58, FLVCR2, FCER1G, CD4, NFKB2, OGFR, FPR3, MOB3C, CYBB,
ARHGAP31, PFKFB3, ZC3H12A, CTSB, LILRB5, NINJ1, SIRPA, CCL3L3, MAN2B1, AMPD3, PARP10, CHMP4B, ELL, PIM3, CCR5, TOM1, NR1H3, CTSZ, CD40, PILRA, FTH1, PLEKHO2, IRF7, IFI30, THEMIS2,
STAB1, TRAF1, GM2A, RAB7B, NFKB1, PLEKHO1, PSAP, SIGLEC9, GBP2, LILRB3, LGMN, CTSS, VAV1, CYBA, DRAM1, SQOR, PLA2G7, LAMP1, KCNN4, SLAMF7, GPR132, LAP3, IFI35, GPR84, C1QA,
GRINA, CMKLR1, RNASE1, RAB20, PTPN1, SRC, ADPRH, NFKBIE, SBNO2, MMP9, TMEM127, CAPG, RNF19B, TMBIM1, SLC43A2, OAS1, CREG1, SPI1, GRAMD1A, ARHGEF11, TNFAIP2, ARAP1, C5AR1, IL15RA, IFIH1,
CSF1R, UNC93B1, TICAM1, IRF5, PRKCD, NPC2, LITAF, ICAM1, LAPTM5, STX11, PIK3AP1, RAPGEF1, SPHK1, VSIG4, CXCL16, FCGRT, PLEKHM2, TNFRSF14, AP5B1, TYMP, LACTB, TNF, FOLR2, HELZ2, LILRB2,
NIPAL4, LYN, MSC, MYO9B, CYTH1, CD163, MVP, MX1, PPP1R18, NUCB1, METRNL, LILRB4, IFIT3, CEBPB, NCF2, SOCS3, TLR2, TRIP10, CMPK2, EMILIN2, IL27, FTL, TNIP1, SLC15A3, IL10RA
